# ghosal hematodiaphyseal dysplasia

Organism: Homo sapiens
Source: GenCC gene-disease validity submissions

Genes (1):
- TBXAS1 (thromboxane A synthase 1): definitive (autosomal recessive, ClinGen) PMID:934294 PMID:2960694; strong (autosomal recessive, Labcorp Genetics (formerly Invitae)) PMID:18264100 PMID:22735388; supportive (autosomal recessive, Orphanet) PMID:18264100; strong (autosomal recessive, PanelApp Australia); 1 more

Identifier: MONDO:0009274
